GO term: pilomotor reflex
Species: Sus scrofa
Database: Gene Ontology annotations
Description: The reflex process in which the arrectores pilorum (hair follicle) muscles contract and cause the hair to stand erect.
Identifier: GO:0097195
Synonyms: goosebump reflex; horripilation; piloerection
Parent terms: is a reflex
Aspect: biological process
Evidence codes: IEA electronic annotation

Genes annotated directly (1):
- ADRA1A (adrenoceptor alpha 1A): involved in, IEA
